Cytokines Trigger Otitis Media
Homo sapiens, Enrichr library Elsevier Pathway Collection

Set type: genes taking part in a curated pathway
Resource: http://www.transgene.ru/disease-pathways/

Genes (71):
- CCL2 (C-C motif chemokine ligand 2)
- CCL20 (C-C motif chemokine ligand 20)
- CCL7 (C-C motif chemokine ligand 7)
- CSF3 (colony stimulating factor 3)
- CXCL1 (C-X-C motif chemokine ligand 1)
- CXCL5 (C-X-C motif chemokine ligand 5)
- CXCL6 (C-X-C motif chemokine ligand 6)
- CXCL8 (C-X-C motif chemokine ligand 8)
- DAXX (death domain associated protein)
- EGF (epidermal growth factor)
- EGFR (epidermal growth factor receptor)
- GAB1 (GRB2 associated binding protein 1)
- GRB2 (growth factor receptor bound protein 2)
- HBEGF (heparin binding EGF like growth factor)
- ICAM1 (intercellular adhesion molecule 1)
- IL17A (interleukin 17A)
- IL17F (interleukin 17F)
- IL17RA (interleukin 17 receptor A)
- IL17RC (interleukin 17 receptor C)
- IL1A (interleukin 1 alpha)
- IL1B (interleukin 1 beta)
- IL1R1 (interleukin 1 receptor type 1)
- IL1RAP (interleukin 1 receptor accessory protein)
- IL6 (interleukin 6)
- IL6R (interleukin 6 receptor)
- IL6ST (interleukin 6 cytokine family signal transducer)
- IRAK1 (interleukin 1 receptor associated kinase 1)
- IRAK4 (interleukin 1 receptor associated kinase 4)
- ITK (IL2 inducible T cell kinase)
- ITPR1 (inositol 1,4,5-trisphosphate receptor type 1)
- JAK1 (Janus kinase 1)
- JAK2 (Janus kinase 2)
- MAP2K1 (mitogen-activated protein kinase kinase 1)
- MAP2K2 (mitogen-activated protein kinase kinase 2)
- MAP2K3 (mitogen-activated protein kinase kinase 3)
- MAP2K4 (mitogen-activated protein kinase kinase 4)
- MAP2K6 (mitogen-activated protein kinase kinase 6)
- MAP3K1 (mitogen-activated protein kinase kinase kinase 1)
- MAP3K14 (mitogen-activated protein kinase kinase kinase 14)
- MAP3K5 (mitogen-activated protein kinase kinase kinase 5)
- MAP3K7 (mitogen-activated protein kinase kinase kinase 7)
- MAPK1 (mitogen-activated protein kinase 1)
- MAPK10 (mitogen-activated protein kinase 10)
- MAPK14 (mitogen-activated protein kinase 14)
- MAPK3 (mitogen-activated protein kinase 3)
- MAPK8 (mitogen-activated protein kinase 8)
- MUC2 (mucin 2, oligomeric mucus/gel-forming)
- MUC5AC (mucin 5AC, oligomeric mucus/gel-forming)
- MYD88 (MYD88 innate immune signal transduction adaptor)
- NFKBIA (NFKB inhibitor alpha)
- NOS2 (nitric oxide synthase 2)
- NR3C1 (nuclear receptor subfamily 3 group C member 1)
- PLCG1 (phospholipase C gamma 1)
- RAC1 (Rac family small GTPase 1)
- RAF1 (Raf-1 proto-oncogene, serine/threonine kinase)
- RASGRF1 (Ras protein specific guanine nucleotide releasing factor 1)
- SHC1 (SHC adaptor protein 1)
- SMAD2 (SMAD family member 2)
- SMAD3 (SMAD family member 3)
- SMAD4 (SMAD family member 4)
- SOS1 (SOS Ras/Rac guanine nucleotide exchange factor 1)
- STAT1 (signal transducer and activator of transcription 1)
- TGFB1 (transforming growth factor beta 1)
- TGFBR1 (transforming growth factor beta receptor 1)
- TGFBR2 (transforming growth factor beta receptor 2)
- TNF (tumor necrosis factor)
- TNFRSF1A (TNF receptor superfamily member 1A)
- TRAF3IP2 (TRAF3 interacting protein 2)
- TRAF6 (TNF receptor associated factor 6)
- TYK2 (tyrosine kinase 2)
- VAV1 (vav guanine nucleotide exchange factor 1)
